positive regulation of protein oligomerization
Rattus norvegicus, Gene Ontology annotations

Any process that activates or increases the frequency, rate or extent of protein oligomerization.

Identifier: GO:0032461
Synonyms: up regulation of protein oligomerization; up-regulation of protein oligomerization; upregulation of protein oligomerization
Parent terms: is a positive regulation of protein-containing complex assembly; is a regulation of protein oligomerization
Regulates: positively regulates protein complex oligomerization
Child terms with annotated genes: positive regulation of protein homooligomerization (1)
Aspect: biological process
Evidence codes: IEA electronic annotation; ISO sequence orthology

Genes annotated directly (4):
- Zdhhc1 (zDHHC palmitoyltransferase 1): involved in, ISO
- Hdac6 (histone deacetylase 6): involved in, ISO
- Isg15 (ISG15 ubiquitin-like modifier): involved in, IEA; ISO
- Trim65 (tripartite motif-containing 65): acts upstream of or within, ISO | involved in, IEA

Further genes annotated to more specific terms (1):
- Abca3 (ATP binding cassette subfamily A member 3)
